Structure: serous gland
Species: Mus musculus
Database: Alliance of Genome Resources curated wild-type expression
Identifier: EMAPA:37950
Parent terms: is a gland
Aspect: anatomical structure

Genes expressed here (1):
- Lmo4 (LIM domain only 4): (TS28, immunohistochemistry) PMID:15805422
